# inferior colliculus development

Organism: Homo sapiens
Source: Harmonizome dataset GO Biological Process Annotations 2015
Set type: biological process

The process whose specific outcome is the progression of the inferior colliculus over time, from its formation to the mature structure. The inferior colliculus (IC) (Latin, lower hill) is the principal midbrain nucleus of the auditory pathway and receives input from several more peripheral brainstem nuclei in the auditory pathway, as well as inputs from the auditory cortex. The inferior colliculus has three subdivisions: the central nucleus (CIC), a dorsal cortex (DCIC) by which it is surrounded, and an external cortex (ICX) which is located laterally. (Gene Ontology, GO_0061379)

Genes (2):
FOXB1 TFAP2D

Link: http://amigo.geneontology.org/amigo/term/GO:0061379
